Relations of Homo sapiens THRB in MSigDB transcription factor motif sets, through Pathway Commons

THRB has its expression controlled by IRF1; JUN; MAZ; POU2F1.